Organism: Canis lupus familiaris
Source: Gene Ontology annotations
Aspect: molecular function
Evidence codes: IEA electronic annotation

Genes annotated directly: enables, IEA (5):
DPP3, METAP2, NUDT16, ERMP1, ERAP1

Further genes annotated to more specific terms (54):
CPA1, ENPEP, RNPEPL1, CNDP1, NAALAD2, VASH1, CNDP2, ACE2, DPEP1, DPEP2, ACE, AGBL5, AGTPBP1, XPNPEP1, AGBL1, AGBL3, CPA4, CPZ, CPXM2, LVRN, ADAM10, CPXM1, CPA6, PRCP, CPA2,
CPN1, FOLH1B, ANPEP, RNPEP, AGBL2, BEND5, METAP1D, MMP14, CPA5, PEPD, METAP1, XPNPEP2, XPNPEP3, TRHDE, NPEPPS, CPM, CPE, MATCAP1, LNPEP, CPA3, CPQ, CPD, MMP16, LAP3, CPB2,
AOPEP, CPB1, DNPEP, CPO

GO term: metalloexopeptidase activity
Catalysis of the hydrolysis of a peptide bond not more than three residues from the N- or C-terminus of a polypeptide chain by a mechanism in which water acts as a nucleophile, one or two metal ions hold the water molecule in place, and charged amino acid side chains are ligands for the metal ions.
Identifier: GO:0008235
Parent terms: is a metallopeptidase activity; is a exopeptidase activity
Child terms with annotated genes: metallocarboxypeptidase activity (29); metalloaminopeptidase activity (21); metallodipeptidase activity (7)
